GO term: protein ADP-ribosyltransferase-substrate adaptor activity
Species: Canis lupus familiaris
Database: Gene Ontology annotations
Description: An enzyme-substrate adaptor that bings together a protein ADP-ribosyl transferase and its substrate.
Identifier: GO:0140768
Parent terms: is a enzyme-substrate adaptor activity
Aspect: molecular function
Evidence codes: IEA electronic annotation

Genes annotated directly (2):
- NMNAT1 (nicotinamide nucleotide adenylyltransferase 1): enables, IEA
- DTX3L (deltex E3 ubiquitin ligase 3L): enables, IEA
